voltage-gated potassium channel activity involved in cardiac muscle cell action potential repolarization
Mus musculus, Gene Ontology annotations

Enables the transmembrane transfer of a potassium ion by a voltage-gated channel through the plasma membrane of a cardiac muscle cell contributing to the repolarization phase of an action potential. A voltage-gated channel is a channel whose open state is dependent on the voltage across the membrane in which it is embedded.

Identifier: GO:0086008
Parent terms: is a voltage-gated potassium channel activity
Child terms with annotated genes: voltage-gated potassium channel activity involved in bundle of His cell action potential repolarization (1); voltage-gated potassium channel activity involved in atrial cardiac muscle cell action potential repolarization (3); voltage-gated potassium channel activity involved in SA node cell action potential repolarization (1); voltage-gated potassium channel activity involved in ventricular cardiac muscle cell action potential repolarization (10)
Aspect: molecular function
Evidence codes: IEA electronic annotation; IMP mutant phenotype; ISO sequence orthology; NAS non-traceable author statement

Genes annotated directly (4):
- Kcnd3 (potassium voltage-gated channel, Shal-related family, member 3): enables, IMP (occurs in cardiac muscle cell) PMID:32109384
- Kcnj2 (potassium inwardly-rectifying channel, subfamily J, member 2): enables, IEA; ISO
- Kcne1 (potassium voltage-gated channel, Isk-related subfamily, member 1): contributes to, ISO
- Kcnq1 (potassium voltage-gated channel, subfamily Q, member 1): enables, IEA; ISO

Complexes and other annotated entities (1):
- KCNQ1-KCNE1 I(Ks) channel complex: enables, NAS PMID:20974964

Further genes annotated to more specific terms (9):
Kcne4, Kcnj8, Kcne2, Kcnh2, Kcne3, Kcne5, Kcnj5, Scn2b, Kcna5
